Organism: Mus musculus
Source: Mouse Genome Informatics, Mammalian Phenotype annotations of single-gene genotypes

Genes whose perturbation gives this phenotype (9):
- Casp9 (caspase 9): Casp9<tm1Flv>/Casp9<tm1Flv> PMID:9708735
- Gbx2 (gastrulation brain homeobox 2): Gbx2<tm1.1Mrt>/Gbx2<tm1.1Mrt> PMID:9247335
- Gli3 (GLI-Kruppel family member GLI3): Gli3<tm1.1Alj>/Gli3<tm1.1Alj> PMID:18480159
- Lrp6 (low density lipoprotein receptor-related protein 6): Lrp6<Gt(Ex187)Byg>/Lrp6<Gt(Ex187)Byg> PMID:11029008
- Mid1 (midline 1): Mid1<tm1Mero>/Y PMID:20181585
- Otx2 (orthodenticle homeobox 2): Otx2<tm1Sia>/Otx2<+> PMID:7590242; Otx2<tm1Sia>/Otx2<tm4Sia> PMID:11820816
- Pax2 (paired box 2): Pax2<M1Bpb>/Pax2<+> PMID:20221250; Pax2<M1Bpb>/Pax2<M1Bpb> PMID:20221250
- Porcn (porcupine O-acyltransferase): Porcn<tm1.1Lcm>/Porcn<tm1.2Lcm> PMID:25451153; Porcn<tm1.2Lcm>/Porcn<tm1.2Lcm> PMID:25451153
- Steep1 (STING1 ER exit protein 1): Steep1<Gt(RRG250)Byg>/Y

Further genes annotated to more specific terms (7):
Hesx1, Hira, Hsd17b7, Ldb1, Lmx1b, Ssbp3, Wnt1

Phenotype: abnormal midbrain-hindbrain boundary morphology
any structural anomaly of the midbrain-hindbrain domain of the embryonic brain that is comprised of the mesencephalic vesicle and the first rhombencephalic vesicle at early somitogenesis stages; normally, an organizing center located at the boundary patterns the midbrain and hindbrain primordia of the neural plate
Identifier: MP:0012132
Synonyms: abnormal isthmic organizer morphology; abnormal isthmomesencephalic boundary morphology; abnormal isthmus morphology; abnormal isthmus organizer morphology; abnormal MHB morphology; abnormal midbrain-hindbrain organizer morphology
Parent terms: is a abnormal brain development
Child terms with annotated genes: abnormal midbrain-hindbrain boundary development (9); absent midbrain-hindbrain boundary (4)
